# lymphadenitis

Organism: Homo sapiens
Source: Harmonizome dataset DISEASES Experimental Gene-Disease Association Evidence Scores
Set type: disease
Association: gene-disease associations by integrating evidence from experimental studies
Measurement: genetic association by data aggregation from genome-wide association and other genetic association studies

Genes (17):
- BLK (BLK proto-oncogene, Src family tyrosine kinase)
- ITPKC (inositol-trisphosphate 3-kinase C)
- HLA-DOB (major histocompatibility complex, class II, DO beta)
- FCGR2A (Fc gamma receptor IIa)
- MIA (MIA SH3 domain containing)
- CENPU (centromere protein U)
- CD40 (CD40 molecule)
- TECRL (trans-2,3-enoyl-CoA reductase like)
- MED30 (mediator complex subunit 30)
- NAALADL2 (N-acetylated alpha-linked acidic dipeptidase like 2)
- DAB1 (DAB adaptor protein 1)
- PELI1 (pellino E3 ubiquitin protein ligase 1)
- ZFHX3 (zinc finger homeobox 3)
- IGHV2-70 (immunoglobulin heavy variable 2-70)
- BTBD1 (BTB domain containing 1)
- MRPS22 (mitochondrial ribosomal protein S22)
- PPM1L (protein phosphatase, Mg2+/Mn2+ dependent 1L)
